Organism: Homo sapiens
Source: Enrichr library ARCHS4 TFs Coexp
Set type: genes whose expression correlates most with the named gene across public RNA-seq samples
Resource: http://amp.pharm.mssm.edu/archs4

Genes (299):
HAUS3, EXOG, HLA-DPA1, TMEM116, RP11-266L9.1, LDHAL6CP, ITSN2, ADAM28, SHPRH, BMI1, CYSLTR1, CLEC2D, NPHP3, VAV1, RNF138, AFF3, CYB5R4, PLCL2, NLRC3, MTRF1, WDR7, INPP5B, IZUMO2, ARID4B, SEPTIN6,
SIGLEC10, ZNF101, FAM30B, USP15, LAPTM5, SLC22A16, IGSF6, HACD4, WIPF1, RASGRP3, CD37, DOCK8, EFCAB5, CNOT6L, N4BP2L1, ACAP2, MPV17L, ADAMTS7P4, SCIMP, ANKRD62, GCSAML, LY9, CTD-2207O23.3, YOD1, SPATA6L,
XRN1, PIK3AP1, ALPK1, SP140L, RP11-307A17.2, PARP15, CCDC171, CD84, TCEANC, ELF1, HLA-DPB1, CERKL, CLN3, CCDC91, CTD-2521M24.4, PARP8, ATAD2B, LNPEP, RP11-802O23.4, EVI2A, CASP8, RP11-126O22.1, CELF2, TRIM4, CCNDBP1,
ZNF37BP, IQGAP2, TRAF5, LEPROTL1, ITGA4, SP110, SNX29P2, LAT2, RNPC3, SPN, HYAL4, GIMAP2, OLA1P3, RAP1B, DOCK10, GOLGA8N, LPCAT2, N4BP2L2, PKD1L2, IRAK3, TCAF2, KLHL6, HLA-DRA, DNM1P46, PTPRC,
ABRAXAS1, TMEM192, ACADM, RP1-274L7.4, WHAMMP3, RP11-74M13.4, PARVG, AP4S1, AMY2B, CLK1, FLJ42102, SCAF11, NCKAP1L, SELL, LY75-CD302, AMD1P4, RBBP6, ADCY7, C1orf162, ANKRD20A19P, CD74, CD38, RP11-226E21.4, AGO3, HLA-DMA,
MORN3, MILR1, POU5F2, ZNF716, RILPL2, LUZP4, RCSD1, HEATR5B, DMAC2L, SPG11, LCP1, ARL11, FNBP4, ATP6V0D2, NIBAN3, ZNF257, ZBTB25, TPP2, VPS13C, WDFY2, LMO2, DEPDC4, TRIM38, SLC30A2, WHAMM,
STAG3L2, IRAK4, IKZF3, PPIP5K2, ELMO1, HHEX, LAIR1, DMXL1, CD180, CTD-3092A11.1, HENMT1, RP11-632K20.7, PLEKHA2, HLA-DMB, ATP6V0A2, ANKRD49, TCEANC2, PLXNC1, PTPN22, CCDC30, SLC12A6, ZC3H12D, TESPA1, PIK3C3, EMB,
SENP6, CXCR4, CTD-2521M24.13, HCLS1, SYK, LYRM4, P2RY8, TMEM68, ABO, NPAP1P3, DPYD, RPS3A, RP5-1073F15.1, CYBB, VSTM1, MYCBP2, STARD8, EFCAB3, IGHJ2P, ORAI2, SAMD9L, ZNF665, TFEC, ODF2L, NMI,
KIR3DX1, CATIP, MRE11, HSPBAP1, SP100, SETX, PDE3B, PRKCH, ATF7IP2, GVINP1, CD53, STK4, IRF8, CNTRL, CD244, CNR2, IKZF1, HTRA4, GALR1, AFTPH, RNF125, PRAM1, RP11-455G16.1, TSC22D3, PRAMENP,
RRN3P1, BTK, LY75, P2RX4, CIITA, SLFN12L, FLT3, RBM39, PCSK7, ASB18, EIF3E, TRIM22, PIK3CG, C2orf92, PUS7L, SYNE3, RP11-646I6.3, ANKRD12, RP11-153M7.3, ATM, TMEM220, DOCK11, LYL1, FBXL20, SIDT1,
DISC1, CD164, TAGAP, RPS3AP5, STAG3L3, CHST12, HEXD, DOCK2, GPR65, PRR19, NRROS, DENND6A, TRMT10B, ANKRD36BP2, RPL5, GAPT, TLL2, KIT, PRSS57, INPP5D, SGK3, ANKRD44, LYST, CARD8, FGD2,
SCART1, GCFC2, CA5A, MDM4, FLI1, HELB, ARHGDIB, IL12RB1, CCDC144A, PIAS2, NPAP1P2, CRLF3, SLC71A3P, TTC14, RPL7P6, USP34, MR1, OMA1, GOLGA8J, BTG1, MBNL1, CSF2RA, NUGGC, PIAS1

Gene list: SETDB2 human tf ARCHS4 coexpression
